Organism: Homo sapiens
Source: Enrichr library Rummagene signatures
Set type: gene sets mined from supplementary tables of open-access papers
Resource: https://rummagene.com/

Labelled down (23):
- SNCA (synuclein alpha)
- ZNF524 (zinc finger protein 524)
- NFKB2 (nuclear factor kappa B subunit 2)
- TRPV4 (transient receptor potential cation channel subfamily V member 4)
- NME2P1 (NME2 pseudogene 1)
- NME2 (NME/NM23 nucleoside diphosphate kinase 2)
- YAP1 (Yes1 associated transcriptional regulator)
- NME1-NME2 (NME1-NME2 readthrough)
- WDR1 (WD repeat domain 1)
- RUVBL2 (RuvB like AAA ATPase 2)
- TXNL1 (thioredoxin like 1)
- TICAM1 (TIR domain containing adaptor molecule 1)
- NR1H2 (nuclear receptor subfamily 1 group H member 2)
- PLA2G10 (phospholipase A2 group X)
- XRCC6 (X-ray repair cross complementing 6)
- SMARCA4 (SWI/SNF related BAF chromatin remodeling complex subunit ATPase 4)
- TM9SF1 (transmembrane 9 superfamily member 1)
- TRIM38 (tripartite motif containing 38)
- ZC3H12A (zinc finger CCCH-type containing 12A)
- ZBED6 (zinc finger BED-type containing 6)
- PNRC1 (proline rich nuclear receptor coactivator 1)
- PINK1 (PTEN induced kinase 1)
- TRIM32 (tripartite motif containing 32)

Gene list: PMC6547541-13059 2019 1713 MOESM2 ESM.xlsx-Betw DN-Unnamed 84
Study: PMC6547541
